# osteogenesis imperfecta

Organism: Mus musculus
Source: Rat Genome Database disease ontology annotations
Evidence codes: IAGP association of genotype and phenotype; IMP mutant phenotype; ISO sequence orthology

An osteochondrodysplasia that has material basis in a deficiency in type-I collagen which results in brittle bones and defective connective tissue.

Genes annotated directly (28):
- Kif5b (kinesin family member 5B): ISO from ClinVar
- Sp7 (Sp7 transcription factor 7): ISO from ClinVar PMID:25741868
- Col1a1 (collagen, type I, alpha 1): IAGP from MouseDO; IAGP PMID:18248096; IAGP PMID:24443344; 7 more | severity, ISO PMID:23079818 | treatment, IMP PMID:31419601
- Col1a2 (collagen, type I, alpha 2): IAGP from MouseDO; IAGP PMID:8446583; ISO from ClinVar PMID:10027910; 4 more
- Crtap (cartilage associated protein): ISO from ClinVar PMID:16199547; ISO from CTD PMID:18566967
- Smpd3 (sphingomyelin phosphodiesterase 3, neutral): IAGP from MouseDO
- Fkbp10 (FK506 binding protein 10): ISO from ClinVar PMID:16199547; ISO from ClinVar PMID:17576681
- Sftpc (surfactant associated protein C): ISO from ClinVar PMID:25741868
- Sparc (secreted acidic cysteine rich glycoprotein): ISO from CTD PMID:1793673; ISO from ClinVar PMID:25741868
- P3h1 (prolyl 3-hydroxylase 1): ISO from ClinVar PMID:16199547; ISO from ClinVar PMID:17277775; ISO from CTD PMID:18566967
- Lrp5 (low density lipoprotein receptor-related protein 5): ISO from ClinVar PMID:11719191 | treatment, IMP PMID:24677211
- Bmp1 (bone morphogenetic protein 1): ISO from ClinVar PMID:22482805; ISO from ClinVar PMID:24033266; ISO from ClinVar PMID:25656619
- Ppp2r1a (protein phosphatase 2, regulatory subunit A, alpha): ISO from ClinVar PMID:25741868
- Smad4 (SMAD family member 4): IAGP from MouseDO
- Snx22 (sorting nexin 22): ISO from ClinVar
- Mbtps2 (membrane-bound transcription factor peptidase, site 2): ISO from ClinVar PMID:25741868
- Acvr2b (activin receptor IIB): treatment, IMP PMID:31419601
- Serpinf1 (serine (or cysteine) peptidase inhibitor, clade F, member 1): ISO from ClinVar PMID:21353196; ISO from ClinVar PMID:25741868
- Serpinh1 (serine (or cysteine) peptidase inhibitor, clade H, member 1): ISO from ClinVar PMID:25741868
- Alpl (alkaline phosphatase, liver/bone/kidney): ISO from ClinVar PMID:10094560; ISO from ClinVar PMID:10332035
- Ifitm5 (interferon induced transmembrane protein 5): ISO from ClinVar PMID:22863190; ISO from ClinVar PMID:25741868
- Wnt1 (WNT family member 1): ISO from ClinVar PMID:17576681
- Pls3 (plastin 3 (T-isoform)): ISO from ClinVar PMID:25741868
- Tmem38b (transmembrane protein 38B): ISO from ClinVar PMID:24835313
- Eif2b2 (eukaryotic translation initiation factor 2B, subunit 2 beta): ISO from ClinVar PMID:11704758
- Xylt2 (xylosyltransferase II): ISO from ClinVar PMID:19014925
- Ppib (peptidylprolyl isomerase B): ISO from ClinVar PMID:21239989; ISO from ClinVar PMID:25741868
- Plod2 (procollagen lysine, 2-oxoglutarate 5-dioxygenase 2): ISO from ClinVar PMID:22689593; ISO from ClinVar PMID:25086671

Further genes annotated to more specific terms (15):
Gbe1, Sec24d, P4hb, Col11a1, Ano5, Creb3l1, Pten, Col5a2, Ryr1, Suco, Phldb1, Kdelr2, Ccdc134, Mesd, Tent5a

Identifier: DOID:12347
Synonyms: brittle bone disease; Fragilitas Ossium; Lobstein's Disease; Lobstein's syndrome; Lobstein Disease; Lobsteins Disease
Parent terms: is a osteochondrodysplasia; is a collagen disease
Child terms with annotated genes: Bruck syndrome (2); Cole-Carpenter syndrome (2); osteoporosis-pseudoglioma syndrome (1); osteogenesis imperfecta type 1 (4); osteogenesis imperfecta type 8 (1); osteogenesis imperfecta type 7 (1); osteogenesis imperfecta type 17 (1); osteogenesis imperfecta type 3 (10); osteogenesis imperfecta type 4 (2); osteogenesis imperfecta type 2 (3); osteogenesis imperfecta type 13 (1); osteogenesis imperfecta type 14 (1); osteogenesis imperfecta type 5 (2); osteogenesis imperfecta type 16 (1); osteogenesis imperfecta type 10 (1); osteogenesis imperfecta type 15 (2); osteogenesis imperfecta type 12 (1); osteogenesis imperfecta type 9 (1); osteogenesis imperfecta type 6 (1); osteogenesis imperfecta type 11 (1); gnathodiaphyseal dysplasia (1); osteogenesis imperfecta type 19 (1); osteogenesis imperfecta type 18 (1); osteogenesis imperfecta type 20 (1); osteogenesis imperfecta type 21 (1); osteogenesis imperfecta type 22 (1); osteogenesis imperfecta type 23 (1); Combined Osteogenesis Imperfecta and Ehlers-Danlos Syndrome (2)
